Organism: Mus musculus
Source: Mouse Genome Informatics, Mammalian Phenotype annotations of single-gene genotypes

Genes whose perturbation gives this phenotype (2):
- Ryr1 (ryanodine receptor 1, skeletal muscle): Ryr1<tm2.1Alle>/Ryr1<+> PMID:17122579; Ryr1<tm1.1Inp>/Ryr1<+> PMID:22139840; Ryr1<tm1.1Inp>/Ryr1<tm1.1Inp> PMID:22139840; 3 more
- Htt (huntingtin): Htt<tm6Mem>/Htt<tm8Mem> PMID:11709539

Phenotype: increased susceptibility to malignant hyperthermia
increased susceptibility to hyperthermia triggered by exposure to certain drugs used for general anesthesia, specifically the volatile anesthetic agents and the neuromuscular blocking agent, succinylcholine
Identifier: MP:0020214
Synonyms: susceptible to malignant hyperpyrexia; susceptible to malignant hyperthermia susceptibility; susceptible to malignant hyperthermia syndrome
Parent terms: is a increased physiological sensitivity to xenobiotic; is a abnormal adaptive thermogenesis
